P-TEFb-cap methyltransferase complex
Candida parapsilosis CDC317, Gene Ontology annotations

A protein complex that is formed by the association of positive transcription elongation factor complex b (P-TEFb) with the mRNA capping methyltransferase.

Identifier: GO:0070693
Parent terms: is a nuclear protein-containing complex
Aspect: cellular component
Evidence codes: IEA electronic annotation

Genes annotated directly (1):
- ABD1 (mRNA (guanine-N7)-methyltransferase): part of, IEA
